# Renal UO-31 BTO:0004234 P003201

Organism: Homo sapiens
Source: Enrichr library ProteomicsDB 2020
Set type: proteins with high abundance in a cell line or tissue by mass spectrometry
Resource: https://www.proteomicsdb.org/

Genes (303):
ABCB1, ABHD10, ACAD10, ACO1, ACSL4, ACTB, ACTBL2, ACTG1, ADAM9, ADAT1, ADNP2, AHDC1, AHNAK, AKR1B1, ALCAM, ALDH1B1, ANP32A, ANTXR1, ANTXR2, ANXA1, ANXA2, ANXA3, ANXA4, ANXA5, AP1S3,
APMAP, ARHGAP1, ARHGAP39, ARL4C, ARMC10, ARPC4, ATG7, ATP13A3, ATP8B1, AXL, BARD1, BCL7C, BCOR, BDH2, BET1, C14orf119, CADM1, CAPN2, CAPNS1, CASK, CASZ1, CBFA2T2, CD151, CD44, CD81,
CDA, CDCP1, CDH13, CDH2, CKAP4, CLDN1, CLDN4, CLIC1, CLMN, CMTM7, CNN3, COL4A1, COL4A2, COMT, COPZ1, COTL1, CPA4, CPPED1, CRELD1, CRIP2, CSPP1, CTNNA1, CTNNA2, CTSB, CTSD,
CTSZ, CYB5B, CYP4F22, CYRIA, DCBLD2, DCUN1D4, DDOST, DECR2, DLG1, DYNC1I1, DYSF, ECE1, EEA1, EGFR, EHHADH, EIF1B, EMP3, EPC1, EPDR1, EPHB2, EPS8L2, ERAP2, ERC1, ESYT1, ETHE1,
EVI5, EZR, FAAP100, FAHD1, FAHD2A, FBXO11, FCER1G, FDXR, FHL2, FILIP1L, FKBP7, FLNB, FLNC, FNDC3B, FYCO1, GANAB, GLRX, GLS, GNAI1, GNAI2, GNB1, GNB2, GNG12, GNS, GOT2,
GTF2IRD1, HAPLN1, HEXB, HIBADH, HIGD1A, HKDC1, HMGCL, HMOX2, HPS5, HSD17B12, HSP90B1, HSPA12A, HYI, IGF2R, IGFBP7, IKBIP, IQGAP1, ITGA3, ITGAV, ITGB1, ITGB5, ITGB8, ITM2B, KANSL1, KATNB1,
KDELR3, KDM6A, KIFC3, KRT1, KRT10, KRT19, KRT80, LARP6, LATS1, LETMD1, LIN7A, LIN7C, LMCD1, LMTK2, LRP1, LRRC20, LYST, MACROD1, MANBAL, MANSC1, MAPRE1, MATN2, MBNL2, MCAM, ME3,
METTL1, MICAL2, MSH5, MTNAP1, MXRA7, MYO1C, MYOF, NAT14, NAXE, NCAM1, NCEH1, NDEL1, NEFM, NNMT, NR2F2, NRP2, NUDT21, NUTF2, OCIAD2, OSTC, PADI2, PARVA, PCNA, PDIA6, PDLIM1,
PEA15, PFN2, PGAM1, PGRMC2, PHF12, PHF21A, PHLDA3, PIEZO1, PLA2G15, PLOD2, PLXNA2, PLXNB2, POFUT2, POLI, POLR3H, PON2, PPIC, PPME1, PRDX3, PROCR, PROX1, PRTFDC1, PTGFRN, PTGIS, PTPRF,
PVR, QPRT, RAB21, RAB29, RAB3B, RAB5A, RAB5B, RAB5C, RABAC1, RAN, RB1CC1, RCN1, REST, REXO2, RGL2, RHOC, RIN1, RNF7, RNH1, RRAS, RTN4, SACK1B, SDC2, SEC22B, SENP6,
SEPTIN11, SEPTIN2, SEZ6L2, SIK2, SIRPA, SLC25A3, SMPD1, SNX14, SOD2, SREBF2, SRPRB, SSBP1, STARD13, TALDO1, TBX3, TCHH, TGFB2, TGM2, THAP2, TIGAR, TKT, TM4SF1, TMEM132A, TMEM147, TMEM14C,
TNRC18, TNRC6C, TPCN1, TPD52L2, TPI1, TPP1, TPRG1L, TRAPPC6A, TRERF1, TSPAN14, TSPAN4, TTC13, TTC21B, TTN, TUBB8, TUSC2, TUSC3, TWF2, TXN2, UBAP1, UBE2V1, UBE3B, UCHL1, UGGT1, UPP1,
YWHAG, YWHAZ, ZBTB2
